Transcription factor: GATAD2A (GATA zinc finger domain containing 2A) (part 1 of 4)
Species: Homo sapiens
Database: TFLink, small- and large-scale evidence

Targets (14192):
A1BG, A1CF, A2M, A2ML1, AAAS, AACS, AADAT, AAGAB, AAK1, AAMDC, AAMP, AANAT, AAR2, AARD, AARS1, AARS2, AARSD1, AASDH, AASDHPPT, AASS, AATF, ABAT, ABCA10, ABCA2, ABCA3,
ABCA4, ABCA5, ABCA7, ABCA9, ABCB1, ABCB10, ABCB4, ABCB6, ABCB7, ABCB8, ABCB9, ABCC1, ABCC10, ABCC11, ABCC12, ABCC2, ABCC3, ABCC4, ABCC5, ABCC6, ABCC8, ABCD1, ABCD3, ABCD4, ABCE1,
ABCF1, ABCF2, ABCF3, ABCG1, ABCG2, ABCG4, ABHD1, ABHD10, ABHD11, ABHD12, ABHD13, ABHD14A, ABHD14A-ACY1, ABHD14B, ABHD15, ABHD16A, ABHD17A, ABHD17B, ABHD17C, ABHD18, ABHD2, ABHD3, ABHD4, ABHD5, ABHD6,
ABHD8, ABI1, ABI2, ABI3BP, ABITRAM, ABL1, ABL2, ABLIM1, ABLIM2, ABLIM3, ABR, ABRAXAS1, ABRAXAS2, ABT1, ABTB1, ABTB2, ABTB3, ACAA1, ACAA2, ACACA, ACACB, ACAD10, ACAD11, ACAD8, ACAD9,
ACADL, ACADM, ACADS, ACADSB, ACADVL, ACAN, ACAP2, ACAP3, ACAT1, ACAT2, ACBD3, ACBD4, ACBD5, ACBD6, ACBD7, ACCS, ACD, ACE2, ACER2, ACER3, ACHE, ACIN1, ACKR2, ACLY, ACMSD,
ACO1, ACO2, ACOT1, ACOT11, ACOT13, ACOT2, ACOT6, ACOT7, ACOT8, ACOT9, ACOX1, ACOX2, ACOX3, ACOXL, ACP1, ACP2, ACP3, ACP6, ACSF2, ACSF3, ACSL1, ACSL3, ACSL4, ACSL5, ACSL6,
ACSM1, ACSM2A, ACSM2B, ACSM3, ACSM5, ACSS1, ACSS2, ACSS3, ACTA2, ACTB, ACTG1, ACTG2, ACTL6A, ACTL6B, ACTMAP, ACTN1, ACTN2, ACTN3, ACTN4, ACTR10, ACTR1A, ACTR1B, ACTR2, ACTR3, ACTR3B,
ACTR3C, ACTR5, ACTR6, ACTR8, ACTRT3, ACVR1, ACVR1B, ACVR1C, ACVR2A, ACVR2B, ACY1, ACY3, ACYP1, ACYP2, ADA, ADA2, ADAM10, ADAM11, ADAM12, ADAM15, ADAM17, ADAM19, ADAM22, ADAM23, ADAM28,
ADAM29, ADAM7, ADAM9, ADAMDEC1, ADAMTS1, ADAMTS10, ADAMTS14, ADAMTS15, ADAMTS16, ADAMTS17, ADAMTS19, ADAMTS3, ADAMTS5, ADAMTS6, ADAMTS7, ADAMTS9, ADAMTSL1, ADAMTSL3, ADAMTSL4, ADAMTSL5, ADAP1, ADAP2, ADAR, ADARB1, ADAT1,
ADAT2, ADAT3, ADCK1, ADCK2, ADCK5, ADCY1, ADCY10, ADCY2, ADCY3, ADCY6, ADCY7, ADCY9, ADCYAP1, ADCYAP1R1, ADD1, ADD2, ADD3, ADGRA2, ADGRA3, ADGRB2, ADGRB3, ADGRD1, ADGRE2, ADGRE3, ADGRE5,
ADGRF1, ADGRF3, ADGRF4, ADGRF5, ADGRG1, ADGRG2, ADGRG3, ADGRG4, ADGRG6, ADGRG7, ADGRL1, ADGRL2, ADGRL3, ADGRV1, ADH1A, ADH4, ADH5, ADHFE1, ADI1, ADIPOQ, ADIPOR1, ADIPOR2, ADISSP, ADK, ADM,
ADM2, ADNP, ADNP2, ADO, ADORA1, ADORA2A, ADORA2B, ADORA3, ADPGK, ADPRH, ADPRHL1, ADPRM, ADPRS, ADRA1A, ADRA1D, ADRA2A, ADRA2C, ADRB1, ADRM1, ADSL, ADSS1, ADSS2, ADTRP, AEBP2, AEN,
AFAP1, AFAP1L1, AFAP1L2, AFDN, AFF1, AFF2, AFF4, AFG1L, AFG2A, AFG2B, AFG3L2, AFMID, AFP, AFTPH, AGA, AGAP1, AGAP2, AGAP3, AGBL2, AGBL3, AGBL5, AGFG1, AGFG2, AGGF1, AGK,
AGL, AGMAT, AGMO, AGO1, AGO2, AGO3, AGO4, AGPAT1, AGPAT3, AGPAT5, AGPS, AGR2, AGRN, AGT, AGTPBP1, AGTR1, AGTRAP, AGXT, AGXT2, AHCTF1, AHCY, AHCYL1, AHCYL2, AHDC1, AHI1,
AHNAK, AHR, AHRR, AHSA1, AHSA2P, AHSG, AICDA, AIDA, AIF1, AIF1L, AIFM1, AIFM2, AIFM3, AIG1, AIMP1, AIMP2, AIP, AIPL1, AIRIM, AJAP1, AJM1, AJUBA, AK1, AK2, AK3,
AK4, AK5, AK6, AK7, AK9, AKAIN1, AKAP1, AKAP10, AKAP11, AKAP13, AKAP19, AKAP3, AKAP5, AKAP6, AKAP7, AKAP8, AKAP8L, AKAP9, AKIP1, AKIRIN1, AKIRIN2, AKNA, AKNAD1, AKR1A1, AKR1B1,
AKR1B10, AKR1C1, AKR1C2, AKR1C3, AKR1C4, AKR1D1, AKR1E2, AKR7A2, AKR7L, AKT1, AKT1S1, AKT2, AKT3, AKTIP, ALAD, ALAS1, ALB, ALCAM, ALDH18A1, ALDH1A2, ALDH1A3, ALDH1B1, ALDH1L1, ALDH1L2, ALDH3A1,
ALDH3A2, ALDH3B1, ALDH3B2, ALDH4A1, ALDH5A1, ALDH6A1, ALDH7A1, ALDH9A1, ALDOA, ALDOC, ALG1, ALG10, ALG10B, ALG11, ALG12, ALG13, ALG14, ALG1L1P, ALG2, ALG3, ALG5, ALG6, ALG8, ALG9, ALK,
ALKAL2, ALKBH1, ALKBH2, ALKBH3, ALKBH4, ALKBH5, ALKBH6, ALKBH7, ALKBH8, ALLC, ALMS1, ALOX12B, ALOX15, ALOX5AP, ALOXE3, ALPG, ALPK1, ALPK2, ALPL, ALPP, ALS2, ALS2CL, ALX4, ALYREF, AMACR,
AMBP, AMBRA1, AMD1, AMDHD1, AMDHD2, AMER1, AMER3, AMFR, AMH, AMIGO1, AMIGO2, AMMECR1, AMMECR1L, AMN, AMN1, AMOT, AMOTL1, AMOTL2, AMPD2, AMPD3, AMT, AMZ2, ANAPC1, ANAPC10, ANAPC11,
ANAPC13, ANAPC15, ANAPC16, ANAPC2, ANAPC4, ANAPC5, ANAPC7, ANG, ANGEL1, ANGEL2, ANGPT1, ANGPT2, ANGPTL1, ANGPTL4, ANGPTL5, ANGPTL6, ANGPTL8, ANK1, ANK2, ANK3, ANKAR, ANKDD1A, ANKEF1, ANKFN1, ANKFY1,
ANKH, ANKHD1, ANKHD1-EIF4EBP3, ANKIB1, ANKK1, ANKLE2, ANKMY1, ANKMY2, ANKRA2, ANKRD1, ANKRD10, ANKRD11, ANKRD12, ANKRD13A, ANKRD13B, ANKRD13C, ANKRD13C-DT, ANKRD13D, ANKRD16, ANKRD17, ANKRD18A, ANKRD18B, ANKRD2, ANKRD20A2P, ANKRD20A4P,
ANKRD20A8P, ANKRD23, ANKRD24, ANKRD26, ANKRD27, ANKRD28, ANKRD29, ANKRD31, ANKRD33B, ANKRD34A, ANKRD34B, ANKRD36, ANKRD36B, ANKRD36C, ANKRD37, ANKRD39, ANKRD40, ANKRD40CL, ANKRD42, ANKRD44, ANKRD46, ANKRD49, ANKRD50, ANKRD52, ANKRD53,
ANKRD54, ANKRD55, ANKRD6, ANKRD62, ANKRD65, ANKRD7, ANKRD9, ANKS1B, ANKS3, ANKS4B, ANKS6, ANKUB1, ANKZF1, ANLN, ANO1, ANO10, ANO2, ANO3, ANO4, ANO6, ANO7, ANO8, ANO9, ANP32A, ANP32B,
ANP32E, ANPEP, ANTKMT, ANTXR1, ANTXR2, ANXA1, ANXA10, ANXA11, ANXA2, ANXA2R, ANXA3, ANXA4, ANXA5, ANXA6, ANXA7, ANXA8, ANXA9, AOC1, AOC2, AOC3, AOPEP, AOX1, AP1AR, AP1B1, AP1G1,
AP1G2, AP1M1, AP1M2, AP1S1, AP1S2, AP1S3, AP2A2, AP2B1, AP2M1, AP2S1, AP3B1, AP3B2, AP3D1, AP3M1, AP3M2, AP3S1, AP3S2, AP4B1, AP4E1, AP4M1, AP4S1, AP5B1, AP5M1, AP5S1, AP5Z1,
APAF1, APBA1, APBA2, APBA3, APBB1, APBB2, APBB3, APC, APC2, APCDD1, APEH, APEX1, APH1A, APH1B, API5, APIP, APLF, APLN, APLP1, APLP2, APMAP, APOA1, APOA2, APOA4, APOA5,
APOB, APOBEC1, APOBEC3B, APOBEC3C, APOBEC3D, APOBEC3F, APOBEC3G, APOC1, APOC2, APOC3, APOC4, APOE, APOF, APOH, APOL1, APOL2, APOL3, APOL6, APOLD1, APOO, APOOL, APP, APPBP2, APPL1, APPL2,
APRT, APTX, AQP1, AQP10, AQP11, AQP3, AQP4, AQP5, AQP6, AQP7, AQR, ARAP1, ARAP2, ARAP3, ARB2A, ARC, ARCN1, AREG, AREL1, ARF1, ARF3, ARF4, ARF5, ARF6, ARFGAP1,
ARFGAP2, ARFGAP3, ARFGEF1, ARFGEF2, ARFGEF3, ARFIP1, ARFIP2, ARFRP1, ARG1, ARG2, ARGLU1, ARHGAP1, ARHGAP10, ARHGAP11A, ARHGAP11B, ARHGAP12, ARHGAP15, ARHGAP17, ARHGAP18, ARHGAP20, ARHGAP21, ARHGAP22, ARHGAP24, ARHGAP25, ARHGAP26,
ARHGAP27, ARHGAP28, ARHGAP29, ARHGAP31, ARHGAP32, ARHGAP33, ARHGAP35, ARHGAP36, ARHGAP39, ARHGAP4, ARHGAP40, ARHGAP42, ARHGAP44, ARHGAP45, ARHGAP5, ARHGAP9, ARHGDIA, ARHGDIB, ARHGDIG, ARHGEF1, ARHGEF10, ARHGEF10L, ARHGEF11, ARHGEF12, ARHGEF15,
ARHGEF16, ARHGEF17, ARHGEF18, ARHGEF19, ARHGEF2, ARHGEF25, ARHGEF28, ARHGEF3, ARHGEF33, ARHGEF37, ARHGEF38, ARHGEF39, ARHGEF4, ARHGEF40, ARHGEF6, ARHGEF7, ARHGEF9, ARID1A, ARID1B, ARID2, ARID3A, ARID3B, ARID3C, ARID4A, ARID4B,
ARID5A, ARID5B, ARIH1, ARIH2, ARIH2OS, ARK2C, ARK2N, ARL1, ARL11, ARL13B, ARL14EP, ARL14EPL, ARL15, ARL16, ARL17A, ARL2, ARL2-SNX15, ARL2BP, ARL4A, ARL4C, ARL4D, ARL5A, ARL5B, ARL6, ARL6IP1,
ARL6IP4, ARL6IP5, ARL6IP6, ARL8A, ARL8B, ARLN, ARMC1, ARMC10, ARMC12, ARMC2, ARMC3, ARMC5, ARMC6, ARMC7, ARMC8, ARMC9, ARMCX5, ARMH1, ARMH3, ARMH4, ARMS2, ARNT, ARNT2, ARPC1A, ARPC1B,
ARPC2, ARPC3, ARPC4, ARPC4-TTLL3, ARPC5, ARPC5L, ARPIN, ARPIN-AP3S2, ARPP19, ARPP21, ARRB1, ARRB2, ARRDC1, ARRDC2, ARRDC3, ARRDC4, ARSA, ARSB, ARSD, ARSF, ARSG, ARSH, ARSJ, ARSL, ART4,
ART5, ARTN, ARV1, ARVCF, ARX, ASAH1, ASAH2, ASAH2B, ASAP1, ASAP2, ASAP3, ASB1, ASB13, ASB16, ASB2, ASB3, ASB6, ASB7, ASB8, ASB9, ASCC1, ASCC2, ASCC3, ASDURF, ASF1A,
ASF1B, ASGR1, ASGR2, ASH1L, ASH2L, ASIC1, ASIC2, ASIC4, ASL, ASMTL, ASNS, ASNSD1, ASPDH, ASPG, ASPH, ASPHD1, ASPHD2, ASPM, ASPN, ASPNAT, ASPSCR1, ASRGL1, ASS1, ASTE1, ASTL,
ASTN1, ASTN2, ASXL1, ASXL2, ATAD2, ATAD2B, ATAD3A, ATAD3B, ATAD3C, ATAD5, ATAT1, ATE1, ATF1, ATF2, ATF3, ATF4, ATF5, ATF6, ATF7, ATF7-NPFF, ATF7IP, ATF7IP2, ATG10, ATG101, ATG12,
ATG13, ATG14, ATG16L1, ATG16L2, ATG2A, ATG3, ATG4A, ATG4B, ATG4C, ATG4D, ATG5, ATG7, ATG9A, ATIC, ATL1, ATL2, ATL3, ATM, ATMIN, ATN1, ATOH7, ATOH8, ATOSA, ATOSB, ATOX1,
ATP10A, ATP11A, ATP11B, ATP11C, ATP12A, ATP13A1, ATP13A2, ATP13A3, ATP13A4, ATP1A1, ATP1A2, ATP1A3, ATP1A4, ATP1B1, ATP1B3, ATP23, ATP2A1, ATP2A2, ATP2B1, ATP2B4, ATP2C1, ATP2C2, ATP4A, ATP5F1A, ATP5F1B,
ATP5F1C, ATP5F1D, ATP5F1E, ATP5IF1, ATP5MC1, ATP5MC2, ATP5MC3, ATP5ME, ATP5MF, ATP5MF-PTCD1, ATP5MG, ATP5MJ, ATP5MK, ATP5PB, ATP5PD, ATP5PF, ATP5PO, ATP6AP1, ATP6AP1L, ATP6AP2, ATP6V0A1, ATP6V0A2, ATP6V0A4, ATP6V0C, ATP6V0D1,
ATP6V0D2, ATP6V0E1, ATP6V0E2, ATP6V1A, ATP6V1B2, ATP6V1C1, ATP6V1C2, ATP6V1D, ATP6V1E2, ATP6V1F, ATP6V1G1, ATP6V1G2, ATP6V1G2-DDX39B, ATP6V1H, ATP7A, ATP7B, ATP8A1, ATP8A2, ATP8B1, ATP8B2, ATP8B3, ATP8B4, ATP9A, ATP9B, ATPAF1,
ATPAF2, ATPSCKMT, ATR, ATRAID, ATRIP, ATRN, ATRNL1, ATRX, ATXN1, ATXN10, ATXN1L, ATXN2, ATXN2L, ATXN3, ATXN7, ATXN7L1, ATXN7L2, ATXN7L3, AUH, AUNIP, AUP1, AURKA, AURKAIP1, AURKB, AUTS2,
AVEN, AVIL, AVL9, AVPI1, AVPR1A, AVPR2, AXDND1, AXIN1, AXIN2, AXL, AZGP1, AZI2, AZIN1, AZU1, B2M, B3GALNT1, B3GALNT2, B3GALT2, B3GALT6, B3GAT2, B3GAT3, B3GLCT, B3GNT2, B3GNT3, B3GNT4,
B3GNT5, B3GNT7, B3GNT8, B4GALNT1, B4GALNT2, B4GALT1, B4GALT2, B4GALT3, B4GALT4, B4GALT5, B4GALT6, B4GALT7, B4GAT1, B9D1, B9D2, BAALC, BABAM1, BABAM2, BACE1, BACE2, BACH1, BACH2, BAD, BAG1, BAG2,
BAG3, BAG5, BAG6, BAHCC1, BAHD1, BAIAP2, BAIAP2L1, BAIAP2L2, BAIAP3, BAK1, BAMBI, BANF1, BANF2, BANK1, BANP, BAP1, BAP18, BARD1, BARHL1, BARHL2, BARX1, BARX2, BASP1, BATF, BATF2,
BATF3, BAX, BAZ1A, BAZ1B, BAZ2A, BAZ2B, BBC3, BBIP1, BBLN, BBOF1, BBOX1, BBS1, BBS10, BBS12, BBS2, BBS4, BBS5, BBS7, BBS9, BBX, BCAM, BCAP29, BCAP31, BCAR1, BCAR3,
BCAS1, BCAS2, BCAS3, BCAS4, BCAT1, BCAT2, BCCIP, BCDIN3D, BCKDHA, BCKDHB, BCKDK, BCL10, BCL11A, BCL11B, BCL2, BCL2L1, BCL2L11, BCL2L12, BCL2L13, BCL2L14, BCL2L2, BCL3, BCL6, BCL6B, BCL7A,
BCL7B, BCL7C, BCL9, BCL9L, BCLAF1, BCLAF3, BCO1, BCO2, BCOR, BCORL1, BCR, BCS1L, BDH1, BDH2, BDKRB2, BDNF, BDP1, BEAN1, BECN1, BECN2, BEGAIN, BEND3, BEND5, BEND6, BEND7,
BEST1, BEST3, BET1, BET1L, BEX4, BFAR, BFSP1, BHLHA15, BHLHE22, BHLHE40, BHLHE41, BICD1, BICD2, BICDL1, BICDL2, BICRA, BICRAL, BIK, BIN1, BIN3, BIRC2, BIRC3, BIRC5, BIRC6, BIRC7,
BIVM, BKGD, BLCAP, BLM, BLMH, BLOC1S1, BLOC1S2, BLOC1S3, BLOC1S4, BLOC1S5, BLOC1S5-TXNDC5, BLOC1S6, BLTP1, BLTP2, BLTP3A, BLTP3B, BLVRA, BLVRB, BLZF1, BMAL1, BMERB1, BMF, BMI1, BMP1, BMP2,
BMP2K, BMP3, BMP4, BMP6, BMP7, BMP8A, BMP8B, BMPER, BMPR1A, BMPR1B, BMPR2, BMS1, BMX, BNC1, BNC2, BNIP1, BNIP2, BNIP3, BNIP3L, BNIPL, BOC, BOD1, BOD1L1, BOK, BOLA1,
BOLA3, BOP1, BORA, BORCS5, BORCS7, BORCS7-ASMT, BORCS8, BPGM, BPHL, BPI, BPIFA2, BPIFB1, BPIFB2, BPNT1, BPNT2, BPTF, BRAF, BRAP, BRAT1, BRCA1, BRCA2, BRCC3, BRD1, BRD10, BRD2,
BRD3, BRD3OS, BRD4, BRD7, BRD8, BRD9, BRF1, BRF2, BRI3, BRI3BP, BRICD5, BRINP1, BRINP2, BRIX1, BRK1, BRME1, BRMS1, BROX, BRPF1, BRPF3, BRSK1, BRSK2, BRWD1, BRWD3, BSCL2,
BSDC1, BSG, BSN, BSND, BSPRY, BST1, BST2, BSX, BTAF1, BTBD1, BTBD10, BTBD16, BTBD18, BTBD19, BTBD2, BTBD3, BTBD6, BTBD7, BTBD8, BTBD9, BTC, BTD, BTF3, BTF3L4, BTG1,
BTG2, BTG3, BTK, BTN2A1, BTN2A2, BTN3A1, BTN3A2, BTNL8, BTNL9, BTRC, BUB1, BUB1B, BUB3, BUD13, BUD23, BUD31, BYSL, BZW1, BZW2, C10orf143, C10orf90, C11orf24, C11orf52, C11orf65, C11orf68,
C11orf71, C11orf86, C11orf91, C11orf97, C11orf98, C12orf43, C12orf57, C12orf60, C12orf76, C13orf46, C14orf119, C14orf93, C15orf40, C15orf61, C15orf62, C16orf46, C16orf86, C16orf95, C16orf96, C17orf100, C17orf113, C17orf58, C17orf75, C18orf21, C18orf32,
C18orf54, C19orf12, C19orf25, C19orf38, C19orf44, C19orf47, C19orf48P, C19orf53, C19orf67, C19orf73, C19orf81, C1D, C1GALT1, C1GALT1C1, C1GALT1C1L, C1orf105, C1orf116, C1orf122, C1orf159, C1orf162, C1orf174, C1orf198, C1orf21, C1orf210, C1orf216,
C1orf35, C1orf50, C1orf52, C1orf53, C1orf56, C1orf74, C1QBP, C1QL1, C1QL3, C1QL4, C1QTNF1, C1QTNF12, C1QTNF2, C1QTNF6, C1R, C1RL, C1S, C2, C20orf141, C20orf173, C20orf202, C20orf203, C20orf204, C20orf96, C21orf58,
C21orf91, C22orf15, C22orf23, C22orf31, C22orf39, C22orf46P, C2CD2, C2CD2L, C2CD3, C2CD4A, C2CD4B, C2CD4C, C2CD4D, C2CD5, C2orf15, C2orf42, C2orf68, C2orf69, C2orf72, C2orf76, C2orf78, C2orf81, C2orf92, C3, C3orf18,
C3orf38, C3orf49, C3orf52, C3orf62, C3orf80, C3orf86P, C4BPA, C4BPB, C4orf33, C4orf36, C4orf51, C4orf54, C5, C5AR1, C5AR2, C5orf15, C5orf22, C5orf24, C5orf34, C5orf46, C5orf47, C5orf52, C5orf63, C5orf67, C6,
C6orf120, C6orf132, C6orf136, C6orf52, C6orf62, C6orf89, C7, C7orf25, C7orf57, C8A, C8B, C8G, C8orf33, C8orf44, C8orf58, C8orf76, C8orf82, C9, C9orf152, C9orf153, C9orf40, C9orf43, C9orf50, C9orf72, C9orf78,
C9orf85, CA11, CA13, CA14, CA2, CA5A, CA5B, CA8, CAAP1, CAB39, CAB39L, CABCOCO1, CABIN1, CABLES1, CABLES2, CABP1, CABP4, CABP7, CABYR, CACFD1, CACHD1, CACNA1A, CACNA1B, CACNA1C, CACNA1D,
CACNA1G, CACNA1H, CACNA2D1, CACNA2D2, CACNA2D4, CACNB1, CACNB2, CACNB3, CACNB4, CACNG2, CACNG4, CACTIN, CACUL1, CACYBP, CAD, CADM1, CADM2, CADM4, CADPS2, CAGE1, CALB1, CALB2, CALCA, CALCOCO1, CALCOCO2,
CALCR, CALCRL, CALD1, CALHM2, CALHM5, CALM1, CALM2, CALM3, CALML4, CALML5, CALR, CALR3, CALU, CAMK1, CAMK1D, CAMK2A, CAMK2B, CAMK2D, CAMK2G, CAMK2N1, CAMK2N2, CAMK4, CAMKK1, CAMKK2, CAMKMT,
CAMKV, CAMLG, CAMP, CAMSAP1, CAMSAP2, CAMSAP3, CAMTA1, CAMTA2, CAND1, CANT1, CANX, CAP1, CAP2, CAPG, CAPN1, CAPN10, CAPN11, CAPN12, CAPN13, CAPN14, CAPN15, CAPN2, CAPN5, CAPN7, CAPN8,
CAPNS1, CAPRIN1, CAPRIN2, CAPS, CAPS2, CAPZA1, CAPZA2, CAPZB, CARD10, CARD14, CARD16, CARD19, CARD6, CARD8, CARF, CARHSP1, CARINH, CARM1, CARMIL1, CARMIL2, CARMIL3, CARNMT1, CARS1, CARS2, CASC3,
CASD1, CASK, CASKIN1, CASKIN2, CASP1, CASP10, CASP12, CASP2, CASP3, CASP4, CASP6, CASP7, CASP8, CASP9, CAST, CASTOR1, CASTOR2, CASTOR3P, CASZ1, CAT, CATIP, CATSPER1, CATSPER4, CATSPERB, CATSPERD,
CATSPERE, CATSPERG, CATSPERQ, CATSPERT, CAV1, CAV2, CAVIN3, CBFA2T2, CBFA2T3, CBFB, CBL, CBLB, CBLC, CBLIF, CBLL1, CBLN2, CBLN3, CBR1, CBR4, CBS, CBX1, CBX2, CBX3, CBX4, CBX5,
CBX6, CBX7, CBX8, CBY1, CC2D1A, CC2D1B, CC2D2B, CCAR1, CCAR2, CCBE1, CCDC102A, CCDC102B, CCDC106, CCDC107, CCDC110, CCDC112, CCDC116, CCDC117, CCDC12, CCDC120, CCDC121, CCDC122, CCDC124, CCDC125, CCDC126,
CCDC127, CCDC13, CCDC134, CCDC136, CCDC137, CCDC138, CCDC14, CCDC142, CCDC144A, CCDC144NL, CCDC146, CCDC148, CCDC149, CCDC150, CCDC154, CCDC157, CCDC159, CCDC163, CCDC167, CCDC169, CCDC17, CCDC170, CCDC171, CCDC174, CCDC177,
CCDC178, CCDC18, CCDC183, CCDC184, CCDC186, CCDC190, CCDC191, CCDC192, CCDC196, CCDC22, CCDC24, CCDC25, CCDC27, CCDC28B, CCDC3, CCDC30, CCDC32, CCDC33, CCDC34, CCDC38, CCDC39, CCDC40, CCDC42, CCDC43, CCDC47,
CCDC51, CCDC57, CCDC59, CCDC6, CCDC60, CCDC61, CCDC66, CCDC68, CCDC69, CCDC7, CCDC71, CCDC71L, CCDC74A, CCDC74B, CCDC77, CCDC78, CCDC80, CCDC81, CCDC82, CCDC83, CCDC85A, CCDC85C, CCDC86, CCDC87, CCDC88A,
CCDC88B, CCDC88C, CCDC89, CCDC9, CCDC90B, CCDC91, CCDC92, CCDC93, CCDC97, CCDC9B, CCER1, CCER2, CCHCR1, CCL11, CCL15, CCL15-CCL14, CCL16, CCL2, CCL20, CCL22, CCL25, CCL26, CCL27, CCL28, CCL3L1,
CCM2, CCM2L, CCN1, CCN2, CCN3, CCN4, CCN5, CCNA1, CCNA2, CCNB1, CCNB1IP1, CCNB2, CCNB3, CCNC, CCND1, CCND3, CCNDBP1, CCNE1, CCNE2, CCNF, CCNG1, CCNG2, CCNH, CCNI, CCNI2,
CCNJ, CCNJL, CCNK, CCNL1, CCNO, CCNP, CCNT1, CCNT2, CCNY, CCNYL1, CCP110, CCPG1, CCR1, CCR10, CCR3, CCRL2, CCS, CCSAP, CCSER1, CCSER2, CCT3, CCT4, CCT5, CCT6A, CCT6B,
CCT7, CCT8, CCZ1, CCZ1B, CD109, CD151, CD163L1, CD164, CD164L2, CD19, CD1B, CD1C, CD1D, CD2, CD200, CD200R1L, CD22, CD24, CD244, CD274, CD276, CD28, CD2AP, CD2BP2, CD300LG,
CD320, CD34, CD37, CD3D, CD44, CD46, CD47, CD53, CD55, CD58, CD59, CD63, CD68, CD7, CD70, CD72, CD74, CD81, CD82, CD83, CD84, CD8A, CD9, CD99, CD99L2,
CDADC1, CDAN1, CDC123, CDC14A, CDC14B, CDC16, CDC20, CDC20B, CDC23, CDC25A, CDC25B, CDC25C, CDC26, CDC27, CDC34, CDC37, CDC37L1, CDC40, CDC42, CDC42BPA, CDC42BPB, CDC42BPG, CDC42EP1, CDC42EP2, CDC42EP3,
CDC42EP4, CDC42SE1, CDC42SE2, CDC45, CDC50A, CDC5L, CDC6, CDC7, CDC73, CDCA2, CDCA3, CDCA5, CDCA7, CDCA8, CDCP2, CDH1, CDH15, CDH16, CDH17, CDH18, CDH2, CDH22, CDH23, CDH24, CDH26,
CDH3, CDH4, CDH5, CDH6, CDH8, CDHR2, CDHR3, CDHR4, CDHR5, CDIN1, CDIP1, CDIPT, CDK1, CDK10, CDK11A, CDK11B, CDK12, CDK13, CDK14, CDK15, CDK16, CDK17, CDK18, CDK19, CDK2,
CDK20, CDK2AP1, CDK2AP2, CDK3, CDK4, CDK5, CDK5R1, CDK5RAP1, CDK5RAP2, CDK5RAP3, CDK6, CDK7, CDK8, CDK9, CDKAL1, CDKL1, CDKL3, CDKL4, CDKL5, CDKN1A, CDKN1B, CDKN1C, CDKN2A, CDKN2AIP, CDKN2B,
CDKN2C, CDKN2D, CDKN3, CDNF, CDON, CDPF1, CDR2, CDR2L, CDS1, CDS2, CDT1, CDV3, CDYL, CDYL2, CEACAM1, CEACAM16, CEACAM19, CEACAM7, CEBPA, CEBPB, CEBPD, CEBPG, CEBPZ, CECR2, CELA3A,
CELA3B, CELF1, CELF2, CELF3, CELF4, CELF5, CELF6, CELSR1, CELSR2, CELSR3, CEMIP, CEMIP2, CEMP1, CENATAC, CENPA, CENPB, CENPBD1P, CENPC, CENPE, CENPF, CENPH, CENPI, CENPK, CENPL, CENPM,
CENPN, CENPO, CENPP, CENPQ, CENPS, CENPS-CORT, CENPT, CENPU, CENPV, CENPW, CENPX, CEP104, CEP112, CEP120, CEP126, CEP128, CEP131, CEP135, CEP15, CEP152, CEP162, CEP164, CEP170, CEP170B, CEP19,
CEP192, CEP20, CEP250, CEP290, CEP295, CEP350, CEP41, CEP43, CEP55, CEP57, CEP57L1, CEP63, CEP68, CEP70, CEP72, CEP76, CEP78, CEP83, CEP85, CEP85L, CEP89, CEP95, CEP97, CEPT1, CERCAM,
CERK, CERS2, CERS3, CERS4, CERS5, CERS6, CERT1, CES1, CES2, CES3, CES5A, CETN2, CETN3, CETP, CFAP119, CFAP126, CFAP144, CFAP184, CFAP20, CFAP206, CFAP210, CFAP221, CFAP251, CFAP263, CFAP276,
CFAP298, CFAP298-TCP10L, CFAP300, CFAP36, CFAP410, CFAP418, CFAP43, CFAP44, CFAP45, CFAP46, CFAP52, CFAP53, CFAP54, CFAP57, CFAP58, CFAP61, CFAP65, CFAP68, CFAP69, CFAP70, CFAP73, CFAP74, CFAP77, CFAP90, CFAP96,
CFAP97, CFAP97D1, CFAP97D2, CFAP99, CFB, CFD, CFDP1, CFH, CFHR4, CFI, CFL1, CFL2, CFLAR, CGA, CGB7, CGGBP1, CGN, CGNL1, CGREF1, CGRRF1, CHAC1, CHAC2, CHADL, CHAF1A, CHAF1B,
CHAMP1, CHCHD1, CHCHD10, CHCHD2, CHCHD3, CHCHD4, CHCHD5, CHCHD6, CHCHD7, CHCT1, CHD1, CHD1L, CHD2, CHD3, CHD4, CHD5, CHD6, CHD7, CHD8, CHD9, CHDH, CHEK1, CHEK2, CHERP, CHFR,
CHGA, CHGB, CHI3L1, CHI3L2, CHIC2, CHID1, CHIT1, CHKA, CHKB, CHKB-CPT1B, CHLSN, CHM, CHML, CHMP1A, CHMP1B, CHMP2A, CHMP2B, CHMP3, CHMP4A, CHMP4B, CHMP4C, CHMP5, CHMP6, CHMP7, CHN1,
CHN2, CHORDC1, CHP1, CHPF, CHPF2, CHPT1, CHRAC1, CHRD, CHRDL1, CHRDL2, CHRM1, CHRM3, CHRM5, CHRNA1, CHRNA2, CHRNA3, CHRNA4, CHRNA5, CHRNA7, CHRNA9, CHRNB1, CHRNB4, CHRND, CHRNE, CHST1,
CHST10, CHST11, CHST12, CHST13, CHST14, CHST15, CHST3, CHST4, CHST6, CHST8, CHST9, CHSY1, CHSY3, CHTF18, CHTF8, CHTOP, CHUK, CHURC1, CHURC1-FNTB, CIAO1, CIAO2A, CIAO2B, CIAO3, CIAPIN1, CIB1,
CIB2, CIB3, CIB4, CIBAR1, CIBAR2, CIC, CIDEC, CILK1, CILP2, CIMAP1B, CIMAP3, CIMIP1, CIMIP2B, CIMIP2C, CIMIP4, CIMIP5, CIMIP6, CINP, CIP2A, CIPC, CIRBP, CIROZ, CIRSR, CISD1, CISD2,
CISD3, CISH, CIT, CITED1, CITED2, CITED4, CIZ1, CKAP2, CKAP2L, CKAP4, CKAP5, CKB, CKLF, CKLF-CMTM1, CKS1B, CKS2, CLASP1, CLASP2, CLASRP, CLBA1, CLC, CLCA2, CLCC1, CLCF1, CLCN2,
CLCN3, CLCN4, CLCN6, CLCN7, CLDN1, CLDN12, CLDN14, CLDN15, CLDN16, CLDN19, CLDN2, CLDN20, CLDN23, CLDN25, CLDN4, CLDN6, CLDN7, CLDN8, CLDND1, CLDND2, CLEC12B, CLEC16A, CLEC17A, CLEC19A, CLEC2A,
CLEC2D, CLEC3B, CLEC9A, CLGN, CLHC1, CLIC1, CLIC3, CLIC4, CLIC5, CLINT1, CLIP1, CLIP2, CLIP4, CLK1, CLK2, CLK3, CLK4, CLMB, CLMN, CLMP, CLN3, CLN6, CLN8, CLNK, CLNS1A,
CLOCK, CLP1, CLPB, CLPP, CLPS, CLPTM1, CLPTM1L, CLPX, CLSPN, CLSTN1, CLSTN2, CLSTN3, CLTA, CLTB, CLTC, CLTCL1, CLTRN, CLU, CLUH, CLUL1, CLYBL, CMAS, CMBL, CMC1, CMC2,
CMC4, CMIP, CMPK1, CMPK2, CMSS1, CMTM3, CMTM4, CMTM7, CMTM8, CMTR1, CMTR2, CNBD2, CNBP, CNDP2, CNEP1R1, CNGA1, CNGA4, CNGB1, CNIH1, CNIH2, CNIH3, CNIH4, CNKSR1, CNKSR2, CNKSR3,
CNN2, CNN3, CNNM2, CNNM3, CNNM4, CNOT1, CNOT10, CNOT11, CNOT12, CNOT2, CNOT3, CNOT4, CNOT6, CNOT6L, CNOT7, CNOT8, CNOT9, CNP, CNPPD1, CNPY1, CNPY2, CNPY3, CNPY4, CNR1, CNRIP1,
CNST, CNTD1, CNTFR, CNTLN, CNTN1, CNTN2, CNTN4, CNTN5, CNTNAP1, CNTNAP2, CNTNAP3, CNTRL, CNTROB, COA1, COA3, COA4, COA5, COA6, COA7, COA8, COASY, COBL, COBLL1, COCH, COG1,
COG2, COG3, COG4, COG5, COG6, COG7, COG8, COIL, COL12A1, COL13A1, COL14A1, COL15A1, COL16A1, COL17A1, COL18A1, COL19A1, COL1A1, COL1A2, COL20A1, COL21A1, COL22A1, COL23A1, COL27A1, COL28A1, COL4A1,
COL4A2, COL4A3, COL4A4, COL4A5, COL4A6, COL5A1, COL6A1, COL6A2, COL7A1, COL8A2, COL9A2, COL9A3, COLEC11, COLGALT1, COLGALT2, COMMD1, COMMD10, COMMD2, COMMD3, COMMD3-BMI1, COMMD4, COMMD5, COMMD6, COMMD7, COMMD9,
COMT, COMTD1, COP1, COPA, COPB1, COPB2, COPE, COPG1, COPG2, COPRS, COPS2, COPS3, COPS4, COPS5, COPS6, COPS7A, COPS7B, COPS8, COPS9, COPZ1, COPZ2, COQ10A, COQ10B, COQ2, COQ3,
COQ4, COQ5, COQ6, COQ7, COQ8A, COQ8B, COQ9, CORO1A, CORO1B, CORO1C, CORO2A, CORO2B, CORO6, CORO7, CORO7-PAM16, COTL1, COX10, COX11, COX14, COX15, COX16, COX17, COX18, COX19, COX20,
COX4I1, COX5A, COX5B, COX6A1, COX6B1, COX6B2, COX6C, COX7A2, COX7A2L, COX7B, COX8A, COXFA4, COXFA4L2, COXFA4L3, CP, CPA2, CPA4, CPA5, CPAMD8, CPAP, CPB1, CPB2, CPD, CPE, CPEB1,
CPEB2, CPEB3, CPEB4, CPED1, CPLANE1, CPLANE2, CPLX1, CPLX2, CPLX3, CPM, CPN1, CPN2, CPNE1, CPNE2, CPNE3, CPNE5, CPNE7, CPNE8, CPNE9, CPOX, CPPED1, CPQ, CPS1, CPSF1, CPSF2,
CPSF3, CPSF4, CPSF4L, CPSF6, CPSF7, CPT1A, CPT1B, CPT2, CPTP, CPVL, CR1L, CR2, CRABP2, CRACD, CRACDL, CRACR2A, CRACR2B, CRADD, CRAMP1, CRAT, CRB1, CRB3, CRBN, CRCP, CREB1,
CREB3, CREB3L1, CREB3L2, CREB3L3, CREB3L4, CREB5, CREBBP, CREBL2, CREBRF, CREBZF, CREG1, CRELD1, CRELD2, CREM, CRHR1, CRHR2, CRIM1, CRIP1, CRIP2, CRIPAK, CRIPT, CRIPTO, CRISPLD2, CRK, CRKL,
CRLF1, CRLF3, CRLS1, CRMP1, CRNKL1, CROT, CRP, CRPPA, CRTAC1, CRTAM, CRTAP, CRTC1, CRTC2, CRTC3, CRX, CRY1, CRY2, CRYAB, CRYBA2, CRYBG1, CRYBG2, CRYBG3, CRYGC, CRYGS, CRYL1,
CRYM, CRYZ, CRYZL1, CS, CSAD, CSDC2, CSDE1, CSE1L, CSF1, CSF3, CSF3R, CSGALNACT1, CSGALNACT2, CSH2, CSHL1, CSK, CSKMT, CSMD2, CSMD3, CSNK1A1, CSNK1D, CSNK1E, CSNK1G1, CSNK1G2, CSNK1G3,
CSNK2A1, CSNK2A2, CSNK2B, CSPG4, CSPG5, CSPP1, CSRNP1, CSRNP2, CSRNP3, CSRP1, CST5, CST9, CSTB, CSTF1, CSTF2, CSTF2T, CSTF3, CSTPP1, CT62, CT83, CTBP1, CTBP2, CTBS, CTCF, CTCFL,
CTDNEP1, CTDP1, CTDSP1, CTDSP2, CTDSPL, CTDSPL2, CTF1, CTH, CTHRC1, CTIF, CTNNA1, CTNNA2, CTNNAL1, CTNNB1, CTNNBIP1, CTNNBL1, CTNND1, CTNND2, CTNS, CTPS1, CTPS2, CTR9, CTRB1, CTSA, CTSB,
CTSC, CTSD, CTSE, CTSH, CTSL, CTSS, CTSV, CTTN, CTTNBP2, CTTNBP2NL, CTU1, CTU2, CTXN2, CTXND1, CUEDC1, CUEDC2, CUL1, CUL2, CUL3, CUL4A, CUL4B, CUL5, CUL7, CUL9, CUTA,
CUTC, CUX1, CUX2, CWC15, CWC22, CWC25, CWC27, CWF19L1, CWF19L2, CXADR, CXCL12, CXCL13, CXCL14, CXCL17, CXCL2, CXCL3, CXCL8, CXorf38, CXorf58, CXXC1, CXXC5, CYB561, CYB561A3, CYB561D1, CYB561D2,
CYB5A, CYB5B, CYB5D1, CYB5D2, CYB5R1, CYB5R3, CYB5R4, CYB5R5, CYBA, CYBC1, CYBRD1, CYC1, CYCS, CYFIP1, CYFIP2, CYGB, CYLD, CYP17A1, CYP19A1, CYP1A1, CYP1B1, CYP20A1, CYP24A1, CYP26A1, CYP27A1,
CYP27B1, CYP27C1, CYP2B6, CYP2E1, CYP2J2, CYP2R1, CYP2U1, CYP2W1, CYP39A1, CYP3A43, CYP46A1, CYP4A11, CYP4B1, CYP4F11, CYP4F12, CYP4F3, CYP4F8, CYP4V2, CYP4X1, CYP4Z1, CYP51A1, CYP7A1, CYP7B1, CYP8B1, CYREN,
CYRIB, CYSRT1, CYSTM1, CYTH1, CYTH2, CYTH3, CYYR1, CZIB, D2HGDH, DAAM1, DAAM2, DAB1, DAB2, DAB2IP, DACH1, DACT1, DAD1, DAG1, DAGLA, DAGLB, DALRD3, DAND5, DAO, DAP, DAP3,
DAPK1, DAPK2, DAPK3, DAPL1, DAPP1, DARS1, DARS2, DAW1, DAXX, DAZAP1, DAZAP2, DBF4, DBF4B, DBI, DBN1, DBNDD1, DBNDD2, DBNL, DBP, DBR1, DCAF1, DCAF11, DCAF12, DCAF13, DCAF15,
DCAF16, DCAF17, DCAF4, DCAF5, DCAF6, DCAF7, DCAF8, DCAKD, DCBLD1, DCBLD2, DCDC2, DCDC2B, DCHS2, DCK, DCLK1, DCLK3, DCLRE1A, DCLRE1B, DCLRE1C, DCP1A, DCP1B, DCP2, DCPH1, DCPS, DCST2,
DCSTAMP, DCTD, DCTN1, DCTN2, DCTN3, DCTN5, DCTN6, DCTPP1, DCUN1D1, DCUN1D2, DCUN1D3, DCUN1D4, DCUN1D5, DCXR, DDA1, DDAH1, DDAH2, DDB1, DDB2, DDC, DDHD1, DDHD2, DDIAS, DDIT3, DDIT4,
DDIT4L, DDN, DDOST, DDR1, DDRGK1, DDT, DDX1, DDX10, DDX11, DDX17, DDX18, DDX19A, DDX19B, DDX21, DDX23, DDX24, DDX25, DDX27, DDX28, DDX31, DDX39A, DDX39B, DDX3X, DDX41, DDX42,
DDX46, DDX47, DDX49, DDX5, DDX50, DDX51, DDX52, DDX54, DDX55, DDX56, DDX59, DDX6, DDX60, DDX60L, DEAF1, DECR1, DECR2, DEDD, DEDD2, DEF6, DEF8, DEFB1, DEFB119, DEFB121, DEGS1,
DEGS2, DEK, DELE1, DELEC1, DENND10, DENND11, DENND1A, DENND1B, DENND1C, DENND2A, DENND2B, DENND2C, DENND2D, DENND3, DENND4A, DENND4B, DENND4C, DENND5A, DENND5B, DENND6A, DENND6B, DENR, DEPDC1, DEPDC1B, DEPDC5,
DEPDC7, DEPP1, DERL1, DERL2, DERL3, DERPC, DESI1, DESI2, DET1, DEXI, DFFA, DFFB, DGAT1, DGAT2, DGCR2, DGCR6L, DGCR8, DGKA, DGKB, DGKD, DGKE, DGKG, DGKH, DGKI, DGKQ,
DGKZ, DGLUCY, DGUOK, DHCR24, DHCR7, DHDDS, DHDH, DHFR, DHFR2, DHODH, DHPS, DHRS1, DHRS11, DHRS12, DHRS13, DHRS2, DHRS3, DHRS4, DHRS4L2, DHRS7, DHRS7B, DHRSX, DHTKD1, DHX15, DHX16,
DHX29, DHX30, DHX32, DHX33, DHX34, DHX35, DHX36, DHX37, DHX38, DHX40, DHX57, DHX58, DHX8, DHX9, DIABLO, DIAPH1, DIAPH2, DIAPH3, DICER1, DIDO1, DIMT1, DIO1, DIO2, DIP2A, DIP2B,
DIP2C, DIP2C-AS1, DIPK1A, DIPK1B, DIPK2A, DIRAS1, DIRAS2, DIS3, DIS3L, DIS3L2, DISC1, DISP1, DISP2, DISP3, DIXDC1, DKC1, DKFZp434P228, DKK1, DKK2, DKK3, DKKL1, DLAT, DLC1, DLD, DLEU1,
DLG1, DLG2, DLG3, DLG4, DLG5, DLGAP1, DLGAP4, DLGAP5, DLL1, DLL4, DLST, DLX1, DLX2, DLX3, DLX4, DLX5, DLX6, DMAC1, DMAC2, DMAC2L, DMAP1, DMBT1, DMC1, DMD, DMGDH,
DMKN, DMPK, DMRTA1, DMRTA2, DMRTC2, DMTN, DMWD, DMXL1, DMXL2, DNA2, DNAAF1, DNAAF10, DNAAF11, DNAAF19, DNAAF2, DNAAF3, DNAAF5, DNAAF6, DNAAF8, DNAAF9, DNAH11, DNAH12, DNAH14, DNAH2, DNAH3,
DNAH7, DNAH9, DNAI1, DNAI4, DNAI7, DNAJA1, DNAJA2, DNAJA3, DNAJB1, DNAJB11, DNAJB12, DNAJB13, DNAJB14, DNAJB2, DNAJB4, DNAJB5, DNAJB6, DNAJB9, DNAJC1, DNAJC10, DNAJC11, DNAJC12, DNAJC13, DNAJC14, DNAJC16,
DNAJC17, DNAJC18, DNAJC19, DNAJC2, DNAJC21, DNAJC22, DNAJC24, DNAJC25, DNAJC25-GNG10, DNAJC27, DNAJC28, DNAJC3, DNAJC30, DNAJC4, DNAJC5, DNAJC6, DNAJC7, DNAJC8, DNAL1, DNAL4, DNASE1, DNASE1L1, DNASE1L3, DNASE2, DNASE2B,
DNER, DNLZ, DNM1, DNM1L, DNM2, DNM3, DNMBP, DNMT1, DNMT3A, DNMT3B, DNPEP, DNPH1, DNTTIP1, DNTTIP2, DOC2A, DOCK1, DOCK10, DOCK11, DOCK2, DOCK3, DOCK4, DOCK5, DOCK6, DOCK7, DOCK8,
DOCK9, DOHH, DOK1, DOK4, DOK6, DOK7, DOLK, DONSON, DOP1A, DOP1B, DORIP1, DOT1L, DPAGT1, DPCD, DPF1, DPF2, DPF3, DPH1, DPH3, DPH5, DPH6, DPH7, DPM1, DPM2, DPM3,
DPP10, DPP3, DPP4, DPP6, DPP7, DPP8, DPP9, DPPA4, DPY19L1, DPY19L3, DPY19L4, DPY30, DPYD, DPYSL2, DPYSL3, DPYSL5, DQX1, DR1, DRAM1, DRAM2, DRAP1, DRAXIN, DRC1, DRC11L, DRC12,
DRC2, DRC3, DRC4, DRC5, DRC7, DRC8, DRC9, DRD2, DRD4, DRG1, DRG2, DRICH1, DROSHA, DSC2, DSCAML1, DSCC1, DSE, DSEL, DSG2, DSN1, DSP, DST, DSTN, DSTYK, DTD1,
DTD2, DTL, DTNA, DTNB, DTNBP1, DTWD1, DTWD2, DTX1, DTX2, DTX3, DTX3L, DTX4, DTYMK, DUS1L, DUS2, DUS3L, DUS4L, DUSP1, DUSP10, DUSP11, DUSP12, DUSP13B, DUSP14, DUSP15, DUSP16,
DUSP18, DUSP19, DUSP23, DUSP28, DUSP29, DUSP3, DUSP4, DUSP5, DUSP6, DUSP7, DUSP8, DUSP9, DUT, DVL1, DVL2, DVL3, DXO, DYDC1, DYM, DYNC1H1, DYNC1I1, DYNC1I2, DYNC1LI1, DYNC1LI2, DYNC2H1,
DYNC2I1, DYNC2I2, DYNC2LI1, DYNLL1, DYNLL2, DYNLRB1, DYNLRB2, DYNLT1, DYNLT2, DYNLT2B, DYNLT3, DYNLT4, DYRK1A, DYRK1B, DYRK2, DYRK3, DYRK4, DYSF, DZANK1, DZIP1, DZIP1L, DZIP3, E2F1, E2F3, E2F4,
E2F5, E2F6, E2F7, E2F8, E4F1, EAF1, EAF2, EAPP, EARS2, EBAG9, EBF1, EBF3, EBF4, EBNA1BP2, EBP, EBPL, ECD, ECE1, ECE2, ECH1, ECHDC1, ECHDC2, ECHDC3, ECHS1, ECI1,
ECI2, ECM1, ECM2, ECPAS, ECSIT, ECT2, EDA, EDA2R, EDAR, EDARADD, EDC3, EDC4, EDDM13, EDEM1, EDEM2, EDEM3, EDF1, EDIL3, EDN1, EDN2, EDRF1, EEA1, EED, EEF1A1, EEF1A2
